GO term: regulation of intestinal cholesterol absorption
Species: Mus musculus
Database: Gene Ontology annotations
Description: Any process that modulates the frequency, rate or extent of absorption of cholesterol into the blood, and the exclusion of other sterols from absorption.
Identifier: GO:0030300
Parent terms: is a regulation of intestinal lipid absorption
Regulates: regulates intestinal cholesterol absorption
Child terms with annotated genes: negative regulation of intestinal cholesterol absorption (2); positive regulation of intestinal cholesterol absorption (4)
Aspect: biological process
Evidence codes: IDA direct assay; IMP mutant phenotype

Genes annotated directly (4):
- Apoa1 (apolipoprotein A-I): acts upstream of or within, IDA PMID:10073953
- Apoa2 (apolipoprotein A-II): acts upstream of or within, IMP PMID:8962133
- Apoa4 (apolipoprotein A-IV): acts upstream of or within, IMP PMID:9323588
- Lep (leptin): acts upstream of or within, IDA PMID:12114517

Further genes annotated to more specific terms (6):
- Abcg5 (ATP binding cassette subfamily G member 5)
- Abcg8 (ATP binding cassette subfamily G member 8)
- Cyp8b1 (cytochrome P450, family 8, subfamily b, polypeptide 1)
- Enpp7 (ectonucleotide pyrophosphatase/phosphodiesterase 7)
- Lpcat3 (lysophosphatidylcholine acyltransferase 3)
- Soat2 (sterol O-acyltransferase 2)
